Organism: Mus musculus (genes given as human orthologs)
Source: Harmonizome dataset MPO Gene-Phenotype Associations
Set type: phenotype
Association: gene-phenotype associations from phenotyping studies of knockout mice
Measurement: association by various assays depending on phenotype

Genes (1334):
A4GNT, ABCA1, ABCA12, ABCA3, ABCA5, ABCC6, ABCC9, ABCG5, ABI1, ABL1, ABRA, ACACB, ACADL, ACADM, ACADVL, ACAN, ACE, ACE2, ACKR3, ACSL4, ACTA2, ACTC1, ACTN4, ACVR2B, ACVRL1,
ADAM10, ADAM15, ADAM17, ADAM19, ADAMTS12, ADAMTS6, ADAMTS9, ADGRA2, ADGRF5, ADGRG6, ADIPOQ, ADM, ADORA2A, ADRA1B, ADRA2B, AFDN, AGER, AGO2, AGT, AGTR1, AGTR2, AHR, AIFM1, AIP, AKAP12,
AKAP13, AKT1, ALDH1A2, ALG13, AMER1, AMOT, ANGPT1, ANGPT2, ANGPTL4, ANGPTL6, ANK1, ANKH, ANKRD11, ANKRD17, ANKRD26, ANKS6, ANPEP, ANTXR2, ANXA1, ANXA2, AP2B1, APC, APEX1, APH1A, APLN,
APLNR, APOE, ARAP3, ARHGDIA, ARHGEF15, ARHGEF26, ARHGEF4, ARID1A, ARID3A, ARID3B, ARL4D, ARNT, ARSB, ARSG, ASCL2, ASL, ASNS, ASXL2, ATE1, ATF2, ATMIN, ATOH7, ATP2A2, ATP7A, ATP8A1,
ATRX, AXIN1, AXIN2, B4GALT1, B9D1, BABAM2, BACH1, BAG3, BAZ1B, BBS4, BBX, BCAM, BCAR1, BCL2, BCL6, BCOR, BDKRB2, BICC1, BICRAL, BIN1, BIRC6, BLOC1S1, BMAL1, BMP10, BMP2,
BMP4, BMP5, BMPER, BMPR2, BRAF, BRCA1, BSCL2, BTAF1, C1GALT1, C1GALT1C1, C2CD3, CACNA1C, CACNA1H, CACNB3, CALCRL, CALR, CAPN2, CAPNS1, CASP3, CASP8, CASQ2, CAV1, CAV3, CAVIN1, CAVIN2,
CBFB, CBS, CBX6, CC2D1A, CC2D2A, CCDC160, CCDC39, CCDC88A, CCL13, CCM2, CCM2L, CCN1, CCN2, CCN3, CCNF, CCR1, CCR2, CCR5, CD151, CD28, CD2AP, CD320, CD36, CD40LG, CD44,
CD46, CD47, CDH1, CDH13, CDH2, CDH5, CDKN1B, CDO1, CDON, CDSN, CENPA, CEP290, CEP41, CERT1, CFC1, CFH, CFL1, CFLAR, CHD2, CHD7, CHGA, CHM, CHMP5, CHRD, CHST14,
CHUK, CIAPIN1, CIMAP3, CIROZ, CISD2, CITED1, CITED2, CKM, CKMT2, CLEC1B, CLEC4E, CLIC4, CLU, CNOT3, CNTRL, COL15A1, COL18A1, COL1A1, COL2A1, COL3A1, COL4A1, COL4A3, COL4A5, COL5A1, COMMD1,
COMT, COP1, COQ9, CORIN, COX7A1, CP, CPAP, CPLANE1, CRB2, CREB1, CREBBP, CRHR2, CRIM1, CRIPTO, CRK, CRKL, CRTC1, CRX, CSF1, CSF2, CSK, CSNK2A1, CSRP2, CSRP3, CTBP2,
CTBS, CTNNA3, CTSA, CTSS, CTTN, CUBN, CUL7, CX3CR1, CXADR, CXCL12, CXCR3, CXCR4, CYBB, CYP11B1, CYP11B2, CYP26A1, CYP2E1, CYP51A1, DAAM1, DAND5, DAW1, DBH, DCBLD2, DCHS1, DCTN5,
DDAH1, DDIT4, DDX11, DDX17, DDX5, DEDD, DES, DHCR7, DHRS3, DICER1, DISP1, DLC1, DLK1, DLL1, DLL4, DLX1, DLX2, DLX3, DLX5, DMD, DNAAF2, DNAAF3, DNAAF4, DNAH11, DNAH5,
DNAI1, DNASE1L2, DNM1L, DNM2, DNMT3B, DNMT3L, DOCK1, DOT1L, DPH3, DRC1, DRD2, DRD5, DSTN, DTNA, DUSP6, DVL2, DVL3, DYNC2H1, DYNC2LI1, DYRK1A, EAF2, ECE1, ECSCR, EDN1, EDNRA,
EFEMP1, EFEMP2, EFNA1, EFNB2, EGFL7, EGFR, EGLN1, EGLN3, EGR1, EIF2AK1, ELAVL1, ELN, ELOA, ELP1, EMD, EMILIN1, EN1, ENG, ENPP1, ENPP2, ENTPD1, ENTPD5, EP300, EPAS1, EPB41L5,
EPHA2, EPHA3, EPHB4, EPM2A, EPO, EPOR, ERBB2, ERBB3, ERBB4, ERF, ERG, ERN1, ERRFI1, ERVFRD-1, ESAM, ESR1, ESR2, ESX1, ETS2, ETV2, ETV6, EYA1, F10, F11R, F2,
F2R, F3, F7, FABP3, FADD, FAM20A, FAS, FAT4, FBLN1, FBLN5, FBN1, FBXL5, FBXO11, FBXW7, FBXW8, FENDRR, FES, FGF10, FGF16, FGF18, FGF19, FGF2, FGF8, FGF9, FGFR1,
FGFR2, FGFRL1, FHL2, FHOD3, FIG4, FKBP1A, FKBP1B, FLI1, FLNA, FLNB, FLRT2, FLRT3, FLT1, FLT4, FLVCR1, FN1, FOLH1, FOSL1, FOXA2, FOXC1, FOXC2, FOXF1, FOXH1, FOXJ1, FOXM1,
FOXN1, FOXO1, FOXP1, FOXP3, FOXP4, FOXS1, FRAS1, FREM2, FRS2, FSTL3, FURIN, FUS, FUZ, FXN, FXR1, FXYD1, FZD4, FZD5, FZD7, FZR1, G6PD, GAA, GAB1, GALC, GALNT3,
GATA1, GATA2, GATA4, GATA5, GATAD2A, GBE1, GBX2, GCM1, GDF1, GDF2, GDNF, GFAP, GHR, GHRHR, GIPC1, GIT1, GJA1, GJA5, GJB2, GJB6, GJC1, GLA, GLI3, GLMN, GLMP,
GLRX3, GNA13, GNAS, GNAT2, GNMT, GOLM1, GPC3, GPER1, GPI, GPR180, GPR4, GPX7, GRB14, GRB2, GRHL2, GRIN2D, GRIP1, GRK2, GRK5, GSR, GSTO2, GSTZ1, GTF2I, GTF2IRD1, GUCY1A1,
GUCY2C, GYS1, H2AX, HADHA, HADHB, HAND1, HAND2, HAS2, HBEGF, HDAC2, HDAC5, HDAC7, HDAC9, HECTD1, HEG1, HEXIM1, HEY2, HGF, HGS, HHEX, HIF1A, HIF3A, HIRA, HJV, HLA-DQB1,
HMGA1, HMGCL, HMOX1, HMOX2, HOPX, HOXA1, HOXA13, HOXA2, HOXA3, HOXB4, HOXD3, HP1BP3, HPGD, HPRT1, HPS1, HPS4, HPS5, HPSE, HRAS, HS6ST1, HSD11B2, HSD17B12, HSD17B7, HSP90AB1, HSP90B1,
HSPB8, HSPG2, HTR2B, HTRA2, HTT, HUS1, HUWE1, ICAM1, IDH2, IDUA, IER3, IFNGR1, IFT122, IFT140, IFT172, IFT25, IFT27, IFT38, IFT57, IFT74, IFT88, IGF2, IGF2R, IGFBP2, IGHMBP2,
IHH, IL10, IL11RA, IL12RB2, IL15, IL18, IL1A, IL1B, IL1RN, IL6, IL6ST, ILK, INPP5F, INS, INTU, INVS, IRX4, ISL1, ITGA3, ITGA4, ITGA5, ITGA7, ITGAV, ITGB1, ITGB2,
ITGB3, ITGB4, ITGB8, ITPA, JAG1, JAK1, JARID2, JMJD6, JPH2, JUN, JUP, KAT2A, KAT6A, KAT7, KCNH2, KCNMB1, KCNN4, KCNQ1, KDM5C, KDM6A, KDM8, KDR, KIAA0586, KIDINS220, KIF3A,
KIF3B, KIF7, KIFAP3, KIT, KL, KLF15, KLF2, KLF3, KLF5, KLF6, KLHL20, KLK3, KMT2B, KRAS, KRIT1, KRT1, LACTB2, LAMA1, LAMA4, LAMA5, LAMC1, LAMP2, LARGE1, LASP1, LATS2,
LBX1, LCAT, LDB1, LDB3, LDHA, LDLR, LEF1, LEFTY1, LEFTY2, LEMD3, LEP, LEPR, LFNG, LIAS, LIF, LIMK2, LIN28A, LIPA, LLGL1, LLGL2, LMNA, LMO2, LMX1B, LNPEP, LOX,
LPAR4, LPCAT1, LPIN1, LPL, LRP1, LRP2, LRP5, LTA, LTBP1, LTBP4, LUZP1, LY6E, MAB21L2, MAN2B1, MANBA, MAP1S, MAP2K1, MAP2K4, MAP2K5, MAP3K1, MAP3K3, MAP3K7, MAPK1, MAPK11, MAPK14,
MAPK3, MAPK6, MAPK7, MAPK8, MAPK8IP3, MAPK9, MARK2, MARVELD2, MB, MBD4, MCOLN1, MDK, MDM4, MECOM, MED1, MED12, MED23, MED24, MED30, MEF2A, MEF2C, MEGF8, MEIS1, MEN1, MEOX2,
MERTK, MESP1, MESP2, MEST, MET, MFGE8, MFSD8, MGAT1, MGP, MGRN1, MIB1, MIR208A, MIR22, MIXL1, MKS1, MLST8, MMP13, MMP14, MMP2, MMP21, MMP7, MMP9, MORF4L1, MOSPD3, MPI,
MPO, MPV17, MPZL3, MRE11, MRTFA, MRTFB, MSTN, MT-CO1, MTERF4, MTF1, MTHFD1, MTMR14, MTUS1, MUS81, MYB, MYBPC3, MYC, MYCN, MYH10, MYH11, MYH6, MYH9, MYL2, MYL7, MYLK3,
MYO18B, MYO1E, MYO6, MYOCD, MYOZ2, NACA, NAGLU, NCF1, NCKAP1, NCKAP1L, NCOA6, NCOR1, NCOR2, NCSTN, NDP, NDST1, NDUFS3, NDUFS4, NDUFS6, NEDD4L, NEK6, NEK8, NEU1, NF1, NFAT5,
NFATC1, NFATC4, NFE2L2, NGF, NGFR, NID1, NIPBL, NKX2-1, NKX2-3, NKX2-5, NODAL, NOL3, NOS1, NOS1AP, NOS2, NOS3, NOSTRIN, NOTCH1, NOTCH2, NOTCH3, NOTO, NOX1, NOX4, NPAS3, NPC1,
NPC2, NPHP3, NPHP4, NPHS2, NPM1, NPPA, NPPB, NPR1, NPRL3, NPY1R, NR1H4, NR2E1, NR2F2, NR6A1, NRARP, NRG1, NRP1, NSD2, NSDHL, NTF3, NTN4, NTRK3, NUMB, NUP133, NXN,
ODAD2, ODAD3, OLR1, OPA3, OPTC, OSR1, OTULIN, OTX2, OVOL2, P2RX4, P4HA1, PABPC4, PAK4, PALB2, PAM, PAPPA2, PARD3, PARVA, PATZ1, PAX2, PAX3, PAX8, PAXIP1, PBRM1, PBX1,
PCSK5, PCSK6, PDC, PDCD1, PDCD10, PDE6B, PDGFA, PDGFB, PDGFRA, PDGFRB, PDLIM3, PDLIM5, PDLIM7, PDPK1, PDPN, PDS5A, PDS5B, PECAM1, PEPD, PER2, PEX7, PFKM, PGF, PGR, PHC1,
PHIP, PHOX2B, PIK3CA, PIK3CG, PIK3R1, PIKFYVE, PIP5K1C, PITX1, PITX2, PKD1, PKD1L1, PKD2, PKHD1, PKNOX1, PKP2, PLA2G15, PLA2G4A, PLAGL1, PLAT, PLAU, PLAUR, PLCE1, PLCG1, PLD1, PLEC,
PLEKHA1, PLEKHG5, PLG, PLIN4, PLIN5, PLN, PLOD1, PLOD3, PLPP3, PLVAP, PLXND1, PMM2, PNMT, PNN, PNPLA2, PNPLA6, POFUT1, POFUT2, POGLUT1, POLDIP2, POLG, PON1, PON2, POPDC1, POPDC2,
POR, POSTN, PPARA, PPARG, PPARGC1A, PPP1R13L, PPP1R3C, PPP3CB, PPP3R1, PRDM1, PRDM16, PRDM6, PRICKLE1, PRKAG1, PRKAR1A, PRKCA, PRKCD, PRKCI, PROKR1, PROM1, PROS1, PRPH2, PRRX1, PSAP, PSEN1,
PSKH1, PTCD2, PTCH1, PTEN, PTGER1, PTGER4, PTGIR, PTGIS, PTGS2, PTH, PTHLH, PTK2, PTK2B, PTK7, PTPN11, PTPN12, PTPRB, PTPRJ, PXN, QKI, RAC2, RAD17, RAD23B, RAD51D, RAF1,
RAMP2, RAP1A, RAPGEF1, RAPGEF2, RARB, RASA3, RASIP1, RASSF1, RB1, RB1CC1, RBL2, RBM20, RBP4, RBPJ, RCAN1, RDH10, RECK, RELA, REN, RERE, REV3L, RFX3, RFX5, RGN, RGS2,
RGS5, RHBDF1, RHEB, RHO, RHOB, RHOJ, RICTOR, RIPPLY3, RNF4, RNF7, RNLS, ROBO1, ROBO4, ROCK1, ROCK2, ROM1, ROR2, RORA, RP1, RPGRIP1L, RPL24, RPL38, RPS6KA2, RPS6KA6, RPSA,
RRAD, RRAS, RRAS2, RRM2B, RSPO2, RSPO3, RTEL1, RTTN, RUNX1, RUNX2, RXRA, RYR1, RYR2, S1PR1, S1PR2, SALL4, SAV1, SCARB1, SCARB2, SCG5, SCN5A, SCN8A, SCNN1B, SCX, SDC4,
SDHD, SEC24B, SELP, SEMA3A, SEMA3C, SEMA3D, SEMA3E, SEMA5A, SENP1, SENP2, SERPINC1, SERPIND1, SERPINE1, SERPINF1, SETD2, SFRP1, SFRP2, SFTPC, SGCA, SGCB, SGCD, SGCG, SGPL1, SGSH, SH3PXD2B,
SHARPIN, SHC1, SHH, SHOX2, SIRT1, SIRT2, SIRT7, SIX1, SLC14A2, SLC20A1, SLC22A5, SLC25A4, SLC2A10, SLC2A4, SLC34A2, SLC38A10, SLC39A4, SLC40A1, SLC4A1, SLC4A3, SLC4A7, SLC6A4, SLC6A6, SLC8A1, SLC9A1,
SLCO2A1, SLIT3, SLX4, SMAD1, SMAD2, SMAD5, SMAD6, SMAD7, SMAD9, SMARCA1, SMARCA4, SMARCAD1, SMG1, SMN1, SMO, SMTN, SMYD1, SNAP25, SNORD50A, SNORD50B, SNX13, SNX17, SNX27, SOCS3, SOD1,
SOD2, SOS1, SOX11, SOX18, SOX4, SOX7, SP4, SPEG, SPEN, SPINT1, SPNS1, SPP1, SPTA1, SPTAN1, SPTB, SPTBN1, SRD5A3, SRSF10, SS18, SSR1, SSR3, STARD13, STEAP3, STK11, STRAP,
SUFU, SYK, TAB1, TAL1, TAX1BP1, TBC1D2B, TBC1D32, TBC1D4, TBX1, TBX18, TBX2, TBX20, TBX3, TBX4, TBX5, TBX6, TBXT, TCAP, TCEA1, TCF21, TCF7, TCF7L1, TCTN2, TDG, TEAD1,
TEK, TERC, TFAM, TFAP2A, TFAP2B, TFB1M, TFPI, TFRC, TGFA, TGFB1, TGFB2, TGFB3, TGFBR1, TGFBR2, TGFBR3, TGM2, TH, THBD, THBS1, THBS2, THBS4, THRA, TIE1, TIMP1, TIMP3,
TIMP4, TIPARP, TK1, TK2, TKT, TLL1, TLR2, TLR4, TMBIM1, TMED2, TMEM100, TMEM231, TMEM38B, TMEM67, TMOD1, TMPRSS6, TMSB4X, TNF, TNFRSF11B, TNFRSF21, TNFSF4, TNIP1, TNNI3, TNNT2, TOMM5,
TP53, TPH1, TPM1, TRA2B, TRAF3IP2, TRAF6, TREX1, TRIM54, TRIM55, TRIM63, TRIP11, TRPM2, TSC1, TSC2, TSC22D1, TSPAN12, TTBK2, TTC7A, TTN, TUB, TULP1, TUSC2, TXNIP, TXNRD2, UACA,
UBE2L3, UBE4B, UBP1, UBR4, UBR5, UCHL3, UNC5B, USP8, USP9X, UTF1, VAC14, VANGL2, VASH1, VASH2, VAV2, VAV3, VCAM1, VCAN, VCL, VCP, VDR, VEGFA, VEGFB, VEZF1, VHL,
VIM, VIP, VLDLR, VPS54, WASF2, WASL, WDPCP, WDR35, WDR83, WHRN, WNK1, WNT2, WNT7B, WRN, WT1, WWTR1, XBP1, XIAP, XIRP1, XIRP2, XYLB, YAP1, YWHAE, YWHAQ, ZBTB14,
ZDHHC13, ZFAND5, ZFP36L1, ZFPM1, ZFPM2, ZIC3, ZMIZ1, ZMPSTE24, ZNF148

Gene set: abnormal cardiovascular system morphology
any structural anomaly of the heart or vascular tissue (Mammalian Phenotype Ontology, MP_0002127)
Link: http://www.informatics.jax.org/searches/Phat.cgi?id=MP:0002127
